GO term: regulation of skeletal muscle satellite cell proliferation
Species: Rattus norvegicus
Database: Gene Ontology annotations
Description: Any process that modulates the frequency, rate or extent of skeletal muscle satellite cell proliferation.
Identifier: GO:0014842
Parent terms: is a regulation of skeletal muscle cell proliferation
Regulates: regulates skeletal muscle satellite cell proliferation
Child terms with annotated genes: growth factor dependent regulation of skeletal muscle satellite cell proliferation (1); negative regulation of skeletal muscle satellite cell proliferation (4); positive regulation of skeletal muscle satellite cell proliferation (2)
Aspect: biological process
Evidence codes: IEA electronic annotation; ISO sequence orthology; ISS sequence or structural similarity

Genes annotated directly (6):
- Angpt1 (angiopoietin 1): involved in, ISO
- Cflar (CASP8 and FADD-like apoptosis regulator): involved in, IEA; ISO
- Myog (myogenin): involved in, ISS; ISO
- Paxbp1 (PAX3 and PAX7 binding protein 1): acts upstream of or within, ISO
- Ppard (peroxisome proliferator-activated receptor delta): involved in, ISO
- Six1 (SIX homeobox 1): involved in, IEA; ISO

Further genes annotated to more specific terms (7):
Akirin1, Ephb1, Fgf2, Jak2, Mstn, Six5, Stat3
